# pericentriolar material

Organism: Canis lupus familiaris
Source: Gene Ontology annotations
Aspect: cellular component
Evidence codes: IBA biological aspect of ancestor; IEA electronic annotation

A network of small fibers that surrounds the centrioles in cells; contains the microtubule nucleating activity of the centrosome.

Genes annotated directly: is active in, IBA | located in, IEA (4):
CDK5RAP2, DYNC2I1, NIN, SEH1L

Genes annotated directly: located in, IEA (11):
- CEP152 (centrosomal protein 152)
- CEP85 (centrosomal protein 85)
- CEP85L (centrosomal protein 85 like)
- HOOK3 (hook microtubule tethering protein 3)
- LCK (LCK proto-oncogene, Src family tyrosine kinase)
- NEDD1 (NEDD1 gamma-tubulin ring complex targeting factor)
- PCM1 (pericentriolar material 1)
- TCP1 (t-complex 1)
- TNKS2 (tankyrase 2)
- TUBG1 (tubulin, gamma 1)
- TUBG2

Identifier: GO:0000242
Parent terms: is a cellular anatomical structure; part of centrosome
